Organism: Homo sapiens
Source: Harmonizome dataset DISEASES Text-mining Gene-Disease Association Evidence Scores
Set type: disease
Association: gene-disease associations from automated text-mining of biomedical literature
Measurement: association by text-mining

Genes (522):
HFE, ATP7A, ATP7B, TF, HAMP, CP, TFR2, PHEX, HJV, FTL, FTH1, GNAS, PTH, FGF23, SLC40A1, SCN4A, DNAH8, TFRC, ATOX1, SLC39A4, STX16, SLC34A3, CACNA1S, SLC11A2, MEPE,
COMMD1, HEPH, CASR, CYBRD1, TMPRSS6, UROD, HLA-F, HCG4P11, GNA15, HLA-A, VDR, GNA11, ALPG, ALPP, ALPL, SLC34A1, EMP1, DMP1, UBE2D1, BMP6, CYP27B1, KL, KCNJ2, SLITRK1, SLC30A4,
HLA-B, SLC39A1, FAM20C, KCNE3, ADCY2, B2M, ALB, DBH, GOT1, ESD, GOT2, INS, F2, PANK1, CLCN5, HMGN4, SOD2, FGF1, COX17, ATP11A, COPB1, HLA-C, GALNT3, ENPP1, GGT1,
TRH, SKA1, PKLR, AFP, BGLAP, SEC23B, LOX, CCS, HPR, ACO1, SCN8A, GHRH, CLCN1, ZKSCAN8, SLC39A5, KCNJ12, RGMB, HP, NEO1, CALCA, ATP13A1, ZSCAN9, RGMA, MFSD6, AKAP19,
NEMP2, ASNSD1, ANKAR, WDR75, OSGEPL1, SFRP4, SCN3A, CAPRIN2, F5, HPX, PTHLH, PKM, H1-6, GGT2P, GCH1, PTPRB, ALAD, LINC02914, MKNK1, COX19, CD80, DIRC1, NDUFB7, MGAM, ARL6IP5,
HMOX2, MME, PAM, SLC20A1, MED4, MED9, FURIN, SELENOH, SLC30A5, SLC2A2, HLA-E, NSUN2, ALAS2, ASL, IBSP, FXN, MED1, GCG, GALNT8, SNU13, AP3S1, BMP2, TEX14, ARSA, USF2,
CYP24A1, PARD6G, WDR20, FRZB, COPZ1, UBE2J1, RNASEH2A, GLRA2, PRKG1, AANAT, SFXN1, CAT, SLC39A14, DSPP, PANK2, DCTN4, GDF15, ID1, SMAD9, FARP2, MBD4, SLC11A1, GNRH1, DGUOK, STK25,
SOST, DRD2, FAM20B, NAB1, SCO1, IGF1, GPX1, TMPO, APOE, SNRPN, COPA, CDAN1, UROS, ORMDL1, INPP1, HIBCH, ANKH, ETV2, BMPR1A, GPX5, GSTA3, GSTA2, GPX4, GSTA4, CHPF,
SMAD5, GSTA1, FGF6, PNOC, COG7, HMOX1, CAMK2A, SLC31A1, IP6K1, SNX27, TYR, SMPD1, SFRP1, BDH2, SKIC3, NPC1, SLC20A2, MARS1, AP1S1, SMS, TNF, GULP1, KCNJ14, NFASC, AMTN,
IREB2, ASMT, THOP1, SLC33A1, SLC6A6, KCNN2, ATP4B, DNMT3L, PRKAR1A, LUZP6, KCNN1, CFAP20, SCARA5, SLC5A6, POMC, ANKS1B, HACD3, LYPLA1, AHCY, GAPDH, SLC7A11, HMGN2, KCNE4, SLC46A1, CRP,
PIGA, EPS15, RPLP2, SPP1, ABO, IL6, ACTG1, RYR1, PTPRZ1, PDE4D, KCNE5, SCN1B, HDAC4, GRB10, QDPR, KCNQ5, CNBP, D2HGDH, CHRNG, GPR35, MC4R, CST7, PRLH, MN1, TRDN,
LRP4, KCNQ3, GBE1, CYCS, KCNN3, SPTA1, KCNE1, KIF1A, KCNE2, GPC1, KCNJ8, TWIST2, TDO2, BTNL2, TBK1, KCNN4, TK1, KRT1, CSN3, TNC, KCNJ11, LIPE, EN1, CASQ2, ATP13A2,
ATP1A3, CASQ1, TSHR, KCNJ1, SLC39A2, YJU2B, KCNMA1, FECH, ASS1, ADO, ERCC8, SLC30A2, SCO2, AVPR2, BCS1L, PGK1, THRB, DMPK, SLC12A3, MKNK2, LCT, COX11, SLC30A1, SLC16A2, BLMH,
TGOLN2, KIN, GJB1, ALDH18A1, PIK3C2A, TREH, IP6K2, REN, NR0B1, HLCS, GALNT12, GNAZ, MID1, TMPRSS15, FGF7, HIVEP3, ZFP57, PHKG2, INHBB, LTO1, FAM20A, SUDS3, GET1, SLC26A3, FGF14,
ST13, NT5E, STC1, PRKRA, SC5D, ANXA7, SUCLG1, SUOX, ATP2C2, SLC50A1, BTD, SERAC1, ATP2A1, BPGM, KLB, PGAM2, KLRC3, EDARADD, KRT10, NLRP2, IDI1, ZMPSTE24, STC2, OCRL, BMP4,
NSDHL, XIAP, ROBO4, ADGRL4, CIC, PHB1, CLEC3A, PGAM1, FAH, CLEC2B, OPA1, SSBP1, VRK2, APPL1, MTF1, HNRNPDL, PEX2, ECE2, ATP6V0A2, ACTB, FGFR3, VCP, CLEC10A, LYZ, TIGAR,
NOBOX, FABP3, NLRP7, AGXT, HNRNPC, FGF8, PLIN2, PRKD1, FN3K, PYCR1, PRL, CCNE1, SDHAF2, FGF20, AMBN, PDHA1, NAGPA, RNF25, ABCC2, SEPSECS, CAPN10, PDCD1, NR5A1, GHRHR, PAK2,
PLAGL1, ATP1A2, GCM2, FGF19, ARG2, SLC4A1, VPS13D, F13A1, EGR1, JAK3, PMAIP1, ATP2A3, MT1X, SERPINF1, DMD, TRIP12, GTF2B, S100G, CLCA4, ZNF202, PTGER3, CKAP2, FBXO2, NTHL1, CSN1S1,
SIX6, MPV17, FLVCR1, CCL8, G6PD, COL1A2, MYO5A, CYP2E1, CAPNS1, PPP1R12A, PGBD1, OGDH, HOXC6, WNK1, TEF, HLA-G, BMP1, IL2RG, SPARC, PNPLA3, ZNF165, CA3, CREB3L3, BIN2, TRPV5,
CLCA2, OAT, CYP1A2, NDP, TFF3, FBLN2, GAN, USH2A, RAC3, LCAT, FKBP4, COL10A1, SQLE, RAC1, P2RX2, SOX9, GLUL, NPTX2, PPOX, VRK1, B4GALT6, PCSK7, SPG7, NOG, FGF9,
GRB7, FRS2, DDIT4, TCTA, MB, UNC13D, SEPTIN4, CXCR5, SAT1, SHOX, DKK1, SLC2A1, IGF2R, ACP2, UGT2B4, THAP1, FGF3, SERPINA1, ELANE, STEAP3, FBXO7, CALR

Gene set: metal metabolism disorder
An inherited metabolic disorder that involves metabolic disturbances in the processing or distribution of dietary minerals. (Human Disease Ontology, DOID_896)
